Organism: Homo sapiens
Source: Harmonizome dataset PFOCR Pathway Figure Associations 2023
Set type: pathway

Genes (7):
MTHFR CBS PON1 BHMT MTR MTRR TCN2

Set: PMC2366099__F1
Folate and one-carbon metabolic pathway (Pathway Figure Optical Character Recognition, )
Study: PMC2366099
Link: https://pfocr.wikipathways.org/figures/PMC2366099__F1.html
